VA neuron
Caenorhabditis elegans, Alliance of Genome Resources curated wild-type expression

Neuron class of twelve motoneurons, distributed along the ventral cord, which innervate ventral body muscles.

Identifier: WBbt:0005339
Parent terms: is a motor neuron; is a cholinergic neuron
Child terms with annotated genes: VA12 (38); VA11 (44); VA10 (35); VA9 (35); VA8 (36); VA7 (36); VA6 (36); VA5 (36); VA4 (35); VA3 (32); VA2 (36); VA1 (28)

Genes expressed here (50):
- acc-4 (Acetylcholine-gated ion channel acc-4;Ligand-Gated ion Channel): (Nematoda Life Stage, in situ reporter) PMID:17612406
- acr-12 (AcetylCholine Receptor): (Nematoda Life Stage, in situ reporter) PMID:23536067
- acr-14 (AcetylCholine Receptor): (Nematoda Life Stage, in situ reporter) PMID:28317880
- acr-15 (Acetylcholine receptor subunit alpha-type acr-15): (Nematoda Life Stage, in situ reporter) PMID:17612406
- acr-2 (Acetylcholine receptor subunit beta-type acr-2): (Nematoda Life Stage, immunohistochemistry) PMID:23516296; (Nematoda Life Stage, in situ reporter) PMID:20027209; 1 more
- bnc-1 (Basonuclin zinc finger protein homolog): (adult Ce, expression assay) PMID:28056346; (larva Ce, expression assay) PMID:28056346
- crim-1 (Cysteine-rich motor neuron 1 protein;Cysteine-rich motor neuron 1 protein-like): (Nematoda Life Stage, in situ reporter) PMID:17869238
- dbl-1 (Protein dbl-1): (Nematoda Life Stage, in situ reporter) PMID:10021351
- del-1 (Amiloride-sensitive sodium channel subunit alpha;Degenerin del-1): (L4 larva Ce, in situ reporter) PMID:27729432; (L3 larva Ce, in situ reporter) PMID:27729432; 2 more
- efl-3 (Transcription factor efl-3): (Nematoda Life Stage, in situ reporter) PMID:21596899
- egl-44 (TEA domain-containing protein;Transcription enhancer factor-like protein egl-44): (Nematoda Life Stage, in situ reporter) PMID:30291162
- F08G12.1 (Rab-like protein 6): (Nematoda Life Stage, in situ reporter) PMID:18284693
- fmi-1 (Cadherin EGF LAG seven-pass G-type receptor fmi-1): (Nematoda Life Stage, in situ reporter) PMID:22442082
- gab-1 (Gamma-aminobutyric acid receptor subunit beta): (Nematoda Life Stage, in situ reporter) PMID:27740909
- gpr-158 (G-protein coupled receptors family 3 profile domain-containing protein): (Nematoda Life Stage, in situ reporter) PMID:17612406
- inx-12 (Innexin-12): (Nematoda Life Stage, in situ reporter) PMID:19621339
- inx-3 (Innexin-3): (Nematoda Life Stage, in situ reporter) PMID:19621339
- lgc-35 (Gamma-aminobutyric acid receptor subunit beta): (Nematoda Life Stage, in situ reporter) PMID:25673867
- lgc-36 (Ligand-Gated ion Channel): (Nematoda Life Stage, in situ reporter) PMID:27740909
- lgc-37 (Ligand-Gated ion Channel): (Nematoda Life Stage, in situ reporter) PMID:27740909
- lgc-38 (Gamma-aminobutyric acid receptor subunit beta): (Nematoda Life Stage, in situ reporter) PMID:27740909
- lgc-46 (putative ligand-gated ion channel 46): (Nematoda Life Stage, in situ reporter) PMID:17612406; (Nematoda Life Stage, in situ reporter) PMID:28317880
- lgc-53 (Neur_chan_memb domain-containing protein): (Nematoda Life Stage, in situ reporter) PMID:27984591
- lin-29 (C2H2-type domain-containing protein;Zinc finger transcription factor lin-29): (adult Ce, expression assay) PMID:30599092; (L4 larva Ce, expression assay) PMID:30599092
- lin-52 (Protein lin-52): (Nematoda Life Stage, in situ reporter) PMID:18284693
- mec-12 (Detyrosinated tubulin alpha-3 chain): (Nematoda Life Stage, in situ reporter) PMID:17612406
- nanp-1 (Phosphoglycolate phosphatase): (Nematoda Life Stage, in situ reporter) PMID:15780142; (Nematoda Life Stage, in situ reporter) PMID:17612406
- nlg-1 (Carboxylesterase type B domain-containing protein;Neuroligin-1): (Nematoda Life Stage, in situ reporter) PMID:21611156; (Nematoda Life Stage, in situ reporter) PMID:20083577
- nlp-21 (Neuropeptide-Like Protein): (Nematoda Life Stage, in situ reporter) PMID:17612406
- nlp-9 (Neuropeptide-Like Protein): (Nematoda Life Stage, in situ reporter) PMID:17612406
- nssp-84 (neuronal small secreted protein): (Nematoda Life Stage, in situ reporter) PMID:18284693
- plr-1 (putative E3 ubiquitin-protein ligase plr-1): (Nematoda Life Stage, in situ reporter) PMID:25448694
- rig-6 (Contactin rig-6): (Nematoda Life Stage, in situ reporter) PMID:19341471
- riok-1 (Serine/threonine-protein kinase RIO1): (Nematoda Life Stage, in situ reporter) PMID:24929033
- srab-4 (Serpentine Receptor, class AB (Class A-like)): (Nematoda Life Stage, in situ reporter) PMID:15618405
- sto-4 (Stomatin-4): (Nematoda Life Stage, in situ reporter) PMID:17612406
- syg-1 (Ig-like domain-containing protein;Synaptogenesis protein syg-1): (Nematoda Life Stage, in situ reporter) PMID:15780142; (Nematoda Life Stage, in situ reporter) PMID:17612406; 1 more
- tba-1 (Tubulin alpha chain): (Nematoda Life Stage, in situ reporter) PMID:7742369
- tig-2 (TGF-beta family profile domain-containing protein): (Nematoda Life Stage, in situ reporter) PMID:15780142; (Nematoda Life Stage, in situ reporter) PMID:17612406
- trp-1 (Transient receptor ion channel domain-containing protein;Transient-receptor-potential-like protein): (Nematoda Life Stage, in situ reporter) PMID:17612406; (Nematoda Life Stage, in situ reporter) PMID:15780142
- twk-7 (TWiK family of potassium channels protein 7): (Nematoda Life Stage, in situ reporter) PMID:27535928
- unc-2 (Voltage-dependent calcium channel type A subunit alpha-1): (Nematoda Life Stage, expression assay) PMID:29360035
- unc-3 (Transcription factor unc-3): (Nematoda Life Stage, immunohistochemistry) PMID:9502737; (L2 larva Ce, immunohistochemistry) PMID:18817768; 1 more
- unc-32 (V-type proton ATPase 116 kDa subunit a 1): (Nematoda Life Stage, in situ reporter) PMID:11110798
- unc-4 (Homeobox protein unc-4): (Nematoda Life Stage, in situ reporter) PMID:11245684; (Nematoda Life Stage, in situ reporter) PMID:24348272; 3 more
- unc-40 (Netrin receptor unc-40): (Nematoda Life Stage, in situ reporter) PMID:8861903
- unc-7 (Innexin;Innexin unc-7): (Nematoda Life Stage, in situ reporter) PMID:19432959
- unc-77 (Sodium leak channel NALCN): (Nematoda Life Stage, in situ reporter) PMID:15780142; (Nematoda Life Stage, in situ reporter) PMID:17612406
- unc-8 (Degenerin unc-8): (Nematoda Life Stage, in situ reporter) PMID:9010209
- unc-9 (Innexin;Innexin unc-9): (Nematoda Life Stage, in situ reporter) PMID:19621339

Further genes annotated to more specific terms (46):
- ceh-39 (Homeobox protein ceh-39)
- hrpu-2 (RRM domain-containing protein)
- egl-5 (Homeobox protein egl-5)
- ceh-74 (Homeobox domain-containing protein)
- unc-62 (Homeobox protein unc-62)
- cho-1 (High-affinity choline transporter 1)
- lin-41 (Protein lin-41)
- unc-17 (Vesicular acetylcholine transporter unc-17)
- ceh-41 (Homeobox domain-containing protein)
- ceh-44 (Homeobox protein cut-like ceh-44)
- mig-13 (Abnormal cell migration protein 13)
- zfh-2 (Zinc Finger and Homeobox;Zinc finger homeobox protein 4;Zinc finger protein)
- lin-39 (Homeobox protein lin-39)
- ceh-48 (One cut domain family member)
- cog-1 (Homeobox domain-containing protein)
- dkf-1 (Serine/threonine-protein kinase dkf-1)
- ceh-18 (Homeobox protein ceh-18;POU domain protein)
- ace-2 (Carboxylic ester hydrolase)
- ceh-38 (Homeobox protein ceh-38;One cut domain family member)
- ceh-82 (Homeobox domain-containing protein)
- mab-5 (Homeobox protein mab-5)
- sra-36 (G_PROTEIN_RECEP_F1_2 domain-containing protein)
- nmgp-1 (Neuronal Membrane GlycoProtein)
- mec-3 (Mechanosensory protein 3)
- ceh-88 (Homeobox domain-containing protein)
- ceh-100 (Homeobox domain-containing protein)
- nsy-7 (Transcription factor nsy-7)
- ceh-30 (Homeobox protein ceh-30)
- ant-1.4 (ADP/ATP translocase)
- mab-21 (Protein male abnormal 21)
- ceh-21 (Homeobox protein ceh-21)
- unc-42 (Homeobox protein unc-42)
- ceh-20 (Homeobox protein ceh-20)
- exc-7 (RRM domain-containing protein)
- flp-18 (SVPGVLRF-amide 3)
- cfi-1 (AT-rich interactive domain-containing protein cfi-1)
- ceh-58 (Homeobox domain-containing protein)
- ceh-89 (Homeodomain-only protein)
- pag-3 (Zinc finger protein GFI1 homolog pag-3)
- avr-15 (Ig-like domain-containing protein;Neurotransmitter-gated ion-channel transmembrane domain-containing protein)
- ptl-1 (Microtubule-associated protein)
- unc-55 (Nuclear hormone receptor unc-55)
- vab-3 (Paired box protein 6 homolog)
- ceh-13 (Homeobox protein ceh-13)
- unc-6 (Netrin unc-6)
- ant-1.3 (ADP/ATP translocase)
